# minus-end-directed microtubule motor activity

Organism: Homo sapiens
Source: Gene Ontology annotations
Aspect: molecular function
Evidence codes: IBA biological aspect of ancestor; IDA direct assay; IEA electronic annotation; ISS sequence or structural similarity; NAS non-traceable author statement

A motor activity that generates movement along a microtubule toward the minus end, driven by ATP hydrolysis.

Genes annotated directly (5):
- DNAH12 (dynein axonemal heavy chain 12): enables, IEA
- DNAH14 (dynein axonemal heavy chain 14): enables, IBA
- DYNC1H1 (dynein cytoplasmic 1 heavy chain 1): contributes to, IDA PMID:21723285 | enables, IEA
- DYNC2H1 (dynein cytoplasmic 2 heavy chain 1): contributes to, IDA PMID:21723285 | enables, IEA
- KIF25 (kinesin family member 25): enables, ISS

Genes annotated directly: enables, IEA; IBA (12):
DNAH1, DNAH10, DNAH11, DNAH17, DNAH2, DNAH3, DNAH5, DNAH6, DNAH7, DNAH8, DNAH9, DNHD1

Complexes and other annotated entities (8):
- Dynein-1 complex, variant 7: enables, NAS PMID:24986880
- Dynein-1 complex, variant 3: enables, NAS PMID:24986880
- Dynein-1 complex, variant 13: enables, NAS PMID:24986880
- Dynein-1 complex, variant 15: enables, NAS PMID:24986880
- Dynein-1 complex, variant 1: enables, NAS PMID:24986880
- Dynein-1 complex, variant 5: enables, NAS PMID:24986880
- Dynein-1 complex, variant 9: enables, NAS PMID:24986880
- Dynein-1 complex, variant 11: enables, NAS PMID:24986880

Identifier: GO:0008569
Synonyms: ATP-dependent microtubule motor activity, minus-end-directed; ATP-dependent minus-end-directed microtubule motor activity; microtubule motor activity, minus-end-directed; minus-end-directed ATP-dependent microtubule motor activity
Parent terms: is a microtubule motor activity
